# CD4+ T cell, spleen

Organism: Homo sapiens
Source: Human Reference Atlas ASCT+B tables
Organ: spleen
References: https://doi.org/10.1111/imm.12469; https://doi.org/10.1186/s13059-019-1906-x

Gene markers (3):
CD8a+, CD3+, CD4-

Protein markers (2):
- CD3+
- CD4+

Located in: Superficial Zone
